Organism: Mus musculus
Source: Mouse Genome Informatics, Mammalian Phenotype annotations of single-gene genotypes

Genes whose perturbation gives this phenotype (124):
- 2810408A11Rik (RIKEN cDNA 2810408A11 gene): 2810408A11Rik<tm1a(EUCOMM)Wtsi>/2810408A11Rik<tm1a(EUCOMM)Wtsi>
- Acp2 (acid phosphatase 2, lysosomal): Acp2<tm1a(EUCOMM)Wtsi>/Acp2<tm1a(EUCOMM)Wtsi>
- Acp5 (acid phosphatase 5, tartrate resistant): Acp5<tm1Ahdm>/Acp5<tm1Ahdm> PMID:8898228
- Aldh2 (aldehyde dehydrogenase 2, mitochondrial): Aldh2<tm1a(EUCOMM)Wtsi>/Aldh2<tm1a(EUCOMM)Wtsi>
- Amer1 (APC membrane recruitment 1): Amer1<tm1.2Nbar>/Y PMID:21571217
- Ank (progressive ankylosis): Ank<tm1.1Kng>/Ank<tm1.1Kng> PMID:16869722
- Atf4 (activating transcription factor 4): Atf4<tm1Tow>/Atf4<tm1Tow> PMID:15109498
- Babam2 (BRISC and BRCA1 A complex member 2): Babam2<tm1a(EUCOMM)Wtsi>/Babam2<tm1a(EUCOMM)Wtsi>
- Calca (calcitonin/calcitonin-related polypeptide, alpha): Calca<tm1Rfg>/Calca<tm1Rfg> PMID:12488435
- Casr (calcium-sensing receptor): Casr<tm1Ces>/Casr<tm1Ces> PMID:11517179
- Cav1 (caveolin 1, caveolae protein): Cav1<tm1Mls>/Cav1<tm1Mls> PMID:17550335
- Cilk1 (ciliogenesis associated kinase 1): Cilk1<tm1a(KOMP)Mbp>/Cilk1<tm1a(KOMP)Mbp> PMID:24853502
- Cisd2 (CDGSH iron sulfur domain 2): Cisd2<tm1a(EUCOMM)Wtsi>/Cisd2<tm1a(EUCOMM)Wtsi>
- Clk1 (CDC-like kinase 1): Clk1<tm1a(EUCOMM)Wtsi>/Clk1<tm1a(EUCOMM)Wtsi>
- Cnot3 (CCR4-NOT transcription complex, subunit 3): Cnot3<tm1.1Tya>/Cnot3<+> PMID:24550297
- Col1a1 (collagen, type I, alpha 1): Col1a1<M1Jrt>/Col1a1<+> PMID:24443344
- Col1a2 (collagen, type I, alpha 2): Col1a2<oim>/Col1a2<oim> PMID:8567960
- Crtap (cartilage associated protein): Crtap<tm1Brle>/Crtap<tm1Brle> PMID:17055431
- Cst5 (cystatin D): Cst5<tm1Hkaw>/Cst5<tm1Hkaw> PMID:16680148
- Cul7 (cullin 7): Cul7<tm1a(EUCOMM)Wtsi>/Cul7<+>
- Cyb561 (cytochrome b-561): Cyb561<tm1a(EUCOMM)Wtsi>/Cyb561<tm1a(EUCOMM)Wtsi>
- Cyp27b1 (cytochrome P450, family 27, subfamily b, polypeptide 1): Cyp27b1<tm1Star>/Cyp27b1<tm1Star> PMID:12674324
- D430041D05Rik (RIKEN cDNA D430041D05 gene): D430041D05Rik<tm1a(EUCOMM)Hmgu>/D430041D05Rik<tm1a(EUCOMM)Hmgu>
- Ddr1 (discoidin domain receptor family, member 1): Ddr1<tm1Wfv>/Ddr1<tm1Wfv> PMID:11283268
- Ddx52 (DExD box helicase 52): Ddx52<tm1a(EUCOMM)Wtsi>/Ddx52<+>
- Dhx40 (DEAH-box helicase 40): Dhx40<tm1(NCOM)Cmhd>/Dhx40<tm1(NCOM)Cmhd>
- Dkk2 (dickkopf WNT signaling pathway inhibitor 2): Dkk2<tm1Dwu>/Dkk2<tm1Dwu> PMID:16056226
- Egr2 (early growth response 2): Egr2<tm1Pch>/Egr2<tm1Pch> PMID:8565822
- Elk4 (ETS transcription factor ELK4): Elk4<tm1a(EUCOMM)Wtsi>/Elk4<tm1a(EUCOMM)Wtsi>
- Enpp1 (ectonucleotide pyrophosphatase/phosphodiesterase 1): Enpp1<ttw>/Enpp1<ttw> PMID:7344126
- Epc1 (enhancer of polycomb homolog 1): Epc1<tm1a(EUCOMM)Wtsi>/Epc1<+>
- Esr1 (estrogen receptor 1 (alpha)): Esr1<tm1.1Mma>/Esr1<tm1.1Mma> PMID:16234973; Esr1<tm1.1Lja>/Esr1<tm1.1Mma> PMID:16234973
- Esr2 (estrogen receptor 2 (beta)): Esr2<tm1Unc>/Esr2<tm1Unc> PMID:15283680
- Fam117b (family with sequence similarity 117, member B): Fam117b<tm1a(EUCOMM)Wtsi>/Fam117b<tm1a(EUCOMM)Wtsi>
- Fgf23 (fibroblast growth factor 23): Fgf23<tm1Blan>/Fgf23<tm1Blan> PMID:15579309; Fgf23<tm1Sliu>/Fgf23<tm1Sliu> PMID:16449303; Fgf23<tm1Blan>/Fgf23<tm1Blan> PMID:17123805
- Fgl1 (fibrinogen-like protein 1): Fgl1<tm1a(EUCOMM)Hmgu>/Fgl1<tm1a(EUCOMM)Hmgu>
- Firrm (FIGNL1 interacting regulator of recombination and mitosis): Firrm<tm1a(EUCOMM)Hmgu>/Firrm<+>
- Flnb (filamin, beta): Flnb<Gt(XD076)Byg>/Flnb<Gt(XD076)Byg> PMID:17606870
- Gc (vitamin D binding protein): Gc<tm1Nec>/Gc<tm1Nec> PMID:9916136
- Glce (glucuronyl C5-epimerase): Glce<tm1Jpli>/Glce<tm1Jpli> PMID:12788935
- Gli3 (GLI-Kruppel family member GLI3): Gli3<tm1Urt>/Gli3<tm1Urt> PMID:11978771
- Gna11 (guanine nucleotide binding protein, alpha 11): Gna11<tm1a(EUCOMM)Wtsi>/Gna11<tm1a(EUCOMM)Wtsi>
- Gprc6a (G protein-coupled receptor, family C, group 6, member A): Gprc6a<tm1Ldq>/Gprc6a<tm1Ldq> PMID:19050760
- Grin2d (glutamate receptor, ionotropic, NMDA2D (epsilon 4)): Grin2d<tm1a(EUCOMM)Wtsi>/Grin2d<tm1a(EUCOMM)Wtsi>
- Gse1 (genetic suppressor element 1, coiled-coil protein): Gse1<tm1a(EUCOMM)Wtsi>/Gse1<+>
- Gulo (gulonolactone (L-) oxidase): Gulo<sfx-2J>/Gulo<sfx-2J>
- Hoxc10 (homeobox C10): Hoxc10<tm1Emca>/Hoxc10<tm1Emca> PMID:19623272
- Hs2st1 (heparan sulfate 2-O-sulfotransferase 1): Hs2st1<Gt(pGT1.8TM)ST125Nimr>/Hs2st1<Gt(pGT1.8TM)ST125Nimr> PMID:9637690
- Ibsp (integrin binding sialoprotein): Ibsp<tm1Jeau>/Ibsp<tm1Jeau> PMID:18458111
- Ihh (Indian hedgehog): Ihh<tm1Amc>/Ihh<tm1Amc> PMID:10465785
- Il10 (interleukin 10): Il10<tm1Cgn>/Il10<tm1Cgn> PMID:15362035
- Inpp4b (inositol polyphosphate-4-phosphatase, type II): Inpp4b<tm1.1Jva>/Inpp4b<tm1.1Jva> PMID:21982707
- Irs1 (insulin receptor substrate 1): Irs1<Sml>/Irs1<Sml> PMID:20032200
- Lmna (lamin A): Lmna<tm1Lgf>/Lmna<+> PMID:16862216; Lmna<Dhe>/Lmna<+> PMID:20376364
- Lrp5 (low density lipoprotein receptor-related protein 5): Lrp5<tm1Kry>/Lrp5<tm1Kry> PMID:24789067
- Lrrk1 (leucine-rich repeat kinase 1): Lrrk1<tm1.1Smo>/Lrrk1<tm1.1Smo> PMID:23526378
- Marchf9 (membrane associated ring-CH-type finger 9): Marchf9<tm1a(EUCOMM)Wtsi>/Marchf9<tm1a(EUCOMM)Wtsi>
- Mmp14 (matrix metallopeptidase 14 (membrane-inserted)): Mmp14<tm1Ktry>/Mmp14<tm1Ktry> PMID:10737763
- Mpi (mannose phosphate isomerase): Mpi<tm1a(EUCOMM)Wtsi>/Mpi<+>
- Mrps35 (mitochondrial ribosomal protein S35): Mrps35<tm1a(EUCOMM)Wtsi>/Mrps35<+>
- Mta1 (metastasis associated 1): Mta1<tm1a(EUCOMM)Wtsi>/Mta1<tm1a(EUCOMM)Wtsi>
- Mta3 (metastasis associated 3): Mta3<tm3a(KOMP)Wtsi>/Mta3<tm3a(KOMP)Wtsi>
- Mysm1 (myb-like, SWIRM and MPN domains 1): Mysm1<tm1a(KOMP)Wtsi>/Mysm1<tm1a(KOMP)Wtsi>
- Nabp2 (nucleic acid binding protein 2): Nabp2<tm1.2Kkha>/Nabp2<tm1.2Kkha> PMID:23408915
- Naca (nascent polypeptide-associated complex alpha polypeptide): Naca<tm1.1Star>/Naca<tm1.1Star> PMID:19884350
- Nell1 (NEL-like 1): Nell1<l7R6-6R>/Nell1<l7R6-6R> PMID:16537572
- Nfix (nuclear factor I/X): Nfix<tm1Aes>/Nfix<tm1Aes> PMID:17353270
- Nmnat1 (nicotinamide nucleotide adenylyltransferase 1): Nmnat1<tm1a(EUCOMM)Wtsi>/Nmnat1<+>
- Nog (noggin): Nog<tm1Amc>/Nog<tm1Amc> PMID:16598734
- Nos2 (nitric oxide synthase 2, inducible): Nos2<tm1Lau>/Nos2<tm1Lau> PMID:12054156
- Nos3 (nitric oxide synthase 3, endothelial cell): Nos3<tm1Plh>/Nos3<tm1Plh> PMID:11141498
- Notch3 (notch 3): Notch3<em1Ecan>/Notch3<+> PMID:30042232
- Parvb (parvin, beta): Parvb<tm1a(EUCOMM)Wtsi>/Parvb<tm1a(EUCOMM)Wtsi>
- Per2 (period circadian clock 2): Per2<tm1a(EUCOMM)Hmgu>/Per2<tm1a(EUCOMM)Hmgu>
- Pgd (phosphogluconate dehydrogenase): Pgd<tm1a(EUCOMM)Wtsi>/Pgd<+>
- Phex (phosphate regulating endopeptidase homolog, X-linked): Phex<Hyp>/Y PMID:16449303; Phex<Pug>/Y PMID:17710565; Phex<Ska1>/Phex<Ska1> PMID:12414538
- Pkd1 (polycystin 1, transient receptor potential channel interacting): Pkd1<tm1Jzh>/Pkd1<tm1Jzh> PMID:11689485; Pkd1<tm2Jzh>/Pkd1<tm2Jzh> PMID:11689485
- Pkdcc (protein kinase domain containing, cytoplasmic): Pkdcc<tm1Hssk>/Pkdcc<tm1Hssk> PMID:19097194; Pkdcc<tm1Belo>/Pkdcc<tm1Belo> PMID:21553379
- Prkar1a (protein kinase, cAMP dependent regulatory, type I, alpha): Prkar1a<tm1.1Lsk>/Prkar1a<+> PMID:20421483
- Prlr (prolactin receptor): Prlr<tm1Cnp>/Prlr<tm1Cnp> PMID:9886812
- Prss50 (serine protease 50): Prss50<tm1a(EUCOMM)Hmgu>/Prss50<tm1a(EUCOMM)Hmgu>
- Pth (parathyroid hormone): Pth<tm1Dgo>/Pth<tm1Dgo> PMID:11994406
- Pth1r (parathyroid hormone 1 receptor): Pth1r<tm1Hmk>/Pth1r<tm1Hmk> PMID:8662561
- Pthlh (parathyroid hormone-like peptide): Pthlh<tm1Hmk>/Pthlh<tm1Hmk> PMID:11994406; Pthlh<tm1Hmk>/Pthlh<tm1Hmk> PMID:8314082; Pthlh<tm1Hmk>/Pthlh<tm1Hmk> PMID:9751753
- Pyy (peptide YY): Pyy<tm1(cre)Hhzg>/Pyy<tm1(cre)Hhzg> PMID:22792209
- Rassf2 (Ras association (RalGDS/AF-6) domain family member 2): Rassf2<tm1Dlim>/Rassf2<tm1Dlim> PMID:22227519
- Ric1 (RAB6A GEF complex partner 1): Ric1<tm1a(EUCOMM)Hmgu>/Ric1<tm1a(EUCOMM)Hmgu>
- Rnf169 (ring finger protein 169): Rnf169<tm1a(EUCOMM)Hmgu>/Rnf169<tm1a(EUCOMM)Hmgu>
- Ror2 (receptor tyrosine kinase-like orphan receptor 2): Ror2<tm1Anec>/Ror2<tm1Anec> PMID:18353862
- Rps6ka3 (ribosomal protein S6 kinase A3): Rps6ka3<tm1.1Kry>/Rps6ka3<tm1.1Kry> PMID:15109498; Rps6ka3<tm1.1Kry>/Rps6ka3<+> PMID:15109498; Rps6ka3<tm1.1Kry>/Y PMID:15109498
- Runx2 (runt related transcription factor 2): Runx2<tm1Gss>/Runx2<tm1Gss> PMID:11438701
- Runx3 (runt related transcription factor 3): Runx3<tm1Yg>/Runx3<tm1Yg> PMID:25605327
- Satb2 (special AT-rich sequence binding protein 2): Satb2<tm1Rug>/Satb2<tm1Rug> PMID:16751105
- Sbno2 (strawberry notch 2): Sbno2<tm1.1Aki>/Sbno2<tm1.1Aki> PMID:23980096
- Serpinf1 (serine (or cysteine) peptidase inhibitor, clade F, member 1): Serpinf1<tm1Craw>/Serpinf1<tm1Craw> PMID:23413146
- Sfrp4 (secreted frizzled-related protein 4): Sfrp4<tm1.1Lex>/Sfrp4<tm1.1Lex> PMID:27355534; Sfrp4<tm1.1Blan>/Sfrp4<tm1.1Blan> PMID:27355534; Sfrp4<tm1.1Lex>/Sfrp4<+> PMID:27355534; 1 more
- Sik3 (SIK family kinase 3): Sik3<tm1Htake>/Sik3<tm1Htake> PMID:22318228
- Sin3b (transcriptional regulator, SIN3B (yeast)): Sin3b<tm1.2Rdp>/Sin3b<tm1.2Rdp> PMID:18332431
- Slc20a1 (solute carrier family 20, member 1): Slc20a1<tm1Lbek>/Slc20a1<tm1Lbek> PMID:20161774
- Slc38a10 (solute carrier family 38, member 10): Slc38a10<tm2a(EUCOMM)Wtsi>/Slc38a10<tm2a(EUCOMM)Wtsi>
- Smpd3 (sphingomyelin phosphodiesterase 3, neutral): Smpd3<fro>/Smpd3<fro> PMID:16025116
- Sost (sclerostin): Sost<tm1Paz>/Sost<tm1Paz> PMID:24225945; Sost<tm1(KOMP)Vlcg>/Sost<tm1(KOMP)Vlcg> PMID:22886088
- Sostdc1 (sclerostin domain containing 1): Sostdc1<tm1Snd>/Sostdc1<tm1Snd> PMID:24789067; Sostdc1<tm2Snd>/Sostdc1<tm2Snd> PMID:24789067
- Sox11 (SRY (sex determining region Y)-box 11): Sox11<tm1.2Vlf>/Sox11<tm1.2Vlf> PMID:20596238
- Sox5 (SRY (sex determining region Y)-box 5): Sox5<tm1Vlf>/Sox5<tm1Vlf> PMID:11702786
- Sox9 (SRY (sex determining region Y)-box 9): Sox9<tm1Crm>/Sox9<+> PMID:11371614; Sox9<tm1.1Gsr>/Sox9<+> PMID:11857796
- Sp3 (trans-acting transcription factor 3): Sp3<tm1Sus>/Sp3<tm1Sus> PMID:11472836
- Sp7 (Sp7 transcription factor 7): Sp7<tm1Crm>/Sp7<tm1Crm> PMID:11792318
- Spp1 (secreted phosphoprotein 1): Spp1<tm1Blh>/Spp1<tm1Blh> PMID:12073157; Spp1<tm1Rit>/Spp1<tm1Rit> PMID:12073157
- Sqstm1 (sequestosome 1): Sqstm1<tm1.1Sral>/Sqstm1<tm1.1Sral> PMID:21515589
- Stag1 (STAG1 cohesin complex component): Stag1<Gt(P099A04)Wrst>/Stag1<Gt(P099A04)Wrst> PMID:22415368
- Tbc1d2b (TBC1 domain family, member 2B): Tbc1d2b<tm1a(EUCOMM)Hmgu>/Tbc1d2b<tm1a(EUCOMM)Hmgu>
- Tbx22 (T-box 22): Tbx22<tm1.1Sta>/Tbx22<tm1.1Sta> PMID:19648291; Tbx22<tm1.1Sta>/Y PMID:19648291
- Tcirg1 (T cell, immune regulator 1, ATPase, H+ transporting, lysosomal V0 protein A3): Tcirg1<tm1Ypl>/Tcirg1<tm1Ypl> PMID:25811986
- Thra (thyroid hormone receptor alpha): Thra<tm1Syc>/Thra<+> PMID:16051666
- Thrb (thyroid hormone receptor beta): Thrb<tm1.1Syc>/Thrb<tm1.1Syc> PMID:12677005; Thrb<tm1Olc>/Thrb<tm1Olc> PMID:17327419
- Tnfsf11 (tumor necrosis factor (ligand) superfamily, member 11): Tnfsf11<tm1(TNFSF11)Kost>/Tnfsf11<tm1(TNFSF11)Kost> PMID:19016581
- Tnnt3 (troponin T3, skeletal, fast): Tnnt3<tm2a(KOMP)Wtsi>/Tnnt3<+> PMID:23775847
- Trip11 (thyroid hormone receptor interactor 11): Trip11<m1Mawa>/Trip11<m1Mawa> PMID:20089971
- Tshr (thyroid stimulating hormone receptor): Tshr<hyt>/Tshr<hyt> PMID:17932107
- Ttll4 (tubulin tyrosine ligase-like family, member 4): Ttll4<tm1a(EUCOMM)Wtsi>/Ttll4<tm1a(EUCOMM)Wtsi>
- Vdr (vitamin D (1,25-dihydroxyvitamin D3) receptor): Vdr<tm1Ska>/Vdr<tm1Ska> PMID:11697802; Vdr<tm1Mbd>/Vdr<tm1Mbd> PMID:9275211; Vdr<tm1.1Gcm>/Vdr<tm1.1Gcm> PMID:14584880
- Xbp1 (X-box binding protein 1): Xbp1<tm1a(EUCOMM)Wtsi>/Xbp1<+>
- Xylb (xylulokinase homolog (H. influenzae)): Xylb<tm1a(EUCOMM)Hmgu>/Xylb<tm1a(EUCOMM)Hmgu>

Further genes annotated to more specific terms (52):
- Dyrk2 (dual-specificity tyrosine phosphorylation regulated kinase 2)
- Mbtps2 (membrane-bound transcription factor peptidase, site 2)
- Cd68 (CD68 antigen)
- Slc7a7 (solute carrier family 7 (cationic amino acid transporter, y+ system), member 7)
- Cdk10 (cyclin dependent kinase 10)
- Slc13a4 (solute carrier family 13 (sodium/sulfate symporters), member 4)
- Ccp110 (centriolar coiled coil protein 110)
- Fzd9 (frizzled class receptor 9)
- Prtg (protogenin)
- Chuk (conserved helix-loop-helix ubiquitous kinase)
- Id4 (inhibitor of DNA binding 4)
- Tnni2 (troponin I, skeletal, fast 2)
- Ppib (peptidylprolyl isomerase B)
- Ifitm5 (interferon induced transmembrane protein 5)
- Pax8 (paired box 8)
- Alpl (alkaline phosphatase, liver/bone/kidney)
- Creb3l1 (cAMP responsive element binding protein 3-like 1)
- Phospho1 (phosphatase, orphan 1)
- Kdm6b (KDM1 lysine (K)-specific demethylase 6B)
- Col11a1 (collagen, type XI, alpha 1)
- Pex7 (peroxisomal biogenesis factor 7)
- Mepe (matrix extracellular phosphoglycoprotein with ASARM motif (bone))
- Notch2 (notch 2)
- Mia3 (MIA SH3 domain ER export factor 3)
- Gfra4 (glial cell line derived neurotrophic factor family receptor alpha 4)
- Plekhm1 (pleckstrin homology and RUN domain containing M1)
- Dmp1 (dentin matrix protein 1)
- Drg2 (developmentally regulated GTP binding protein 2)
- Duox2 (dual oxidase 2)
- Ebf1 (early B cell factor 1)
- Col12a1 (collagen, type XII, alpha 1)
- Pex2 (peroxisomal biogenesis factor 2)
- Dlx5 (distal-less homeobox 5)
- Cebpb (CCAAT/enhancer binding protein beta)
- Mir140 (microRNA 140)
- Gy (gyro deletion region)
- Chsy1 (chondroitin sulfate synthase 1)
- Itgb2 (integrin beta 2)
- Ano6 (anoctamin 6)
- Clec11a (C-type lectin domain family 11, member a)
- Pgap4 (post-GPI attachment to proteins GalNAc transferase 4)
- Csf1r (colony stimulating factor 1 receptor)
- Wdr11 (WD repeat domain 11)
- Snx10 (sorting nexin 10)
- Il6st (interleukin 6 signal transducer)
- Slc29a1 (solute carrier family 29 (nucleoside transporters), member 1)
- Isg15 (ISG15 ubiquitin-like modifier)
- Csf1 (colony stimulating factor 1 (macrophage))
- Eif2ak3 (eukaryotic translation initiation factor 2 alpha kinase 3)
- Ifngr1 (interferon gamma receptor 1)
- Atp6v1h (ATPase, H+ transporting, lysosomal V1 subunit H)
- Hspg2 (perlecan (heparan sulfate proteoglycan 2))

Phenotype: abnormal bone mineralization
defect in the process by which minerals are deposited into bone
Identifier: MP:0002896
Parent terms: is a abnormal bone ossification
Child terms with annotated genes: rickets (9); osteomalacia (8); abnormal bone mineralization involved in bone maturation (2); increased bone mineralization (9); decreased bone mineralization (50); delayed bone mineralization (5)
